TLX2 (T cell leukemia homeobox 2)
Homo sapiens, ChEA3 tissue library, hematopoietic

Content: genes co-expressed with the factor in samples of this tissue

Co-expressed genes (300):
PRPH, PHOX2A, SCG2, SHC3, DDC, TH, FAM163B, MARCHF11, MAB21L1, PHYHIPL, MYCN, DQX1, RGS5, HRH3, STMN2, ELAVL4, TAGLN3, CNTFR, TRIM67, CHGA, HAND2, SLC18A3, HMX1, NRCAM, TBX3,
CLVS2, FAM167A, NMNAT2, NEFL, CH17-140K24.5, VGF, TFAP2B, FABP6, PLPPR5, HOXC5, PHF21B, CPLX2, ADAMTS19, NKAIN1, VIP, CDK5R2, PCDHB4, INA, NSG2, CHST8, GNAO1, GPR50, RIMS4, TUB, MAB21L2,
FAIM2, ODAM, SNAP91, CELF3, L1CAM, TBX2, KIF21A, MEX3A, MAP2, SCRT2, CNTN2, IGSF9B, SRRM3, PCDHB6, LGR5, SLC6A15, HOXC8, PHOX2B, MTUS1, SYN2, XKR7, HOXD9, GRIA2, TPBGL, SYNPO2,
UNC5B, NEFM, PCDHA8, DOK4, AC009336.19, NACAD, ASCL1, ADAMTS9, ST8SIA2, CHRM2, DPYSL4, HOXC4, PTN, AC009014.3, PDZD4, RTL5, SNAP25, RIMBP2, GAP43, CEND1, GRIN1, RP11-415I12.2, HOXD4, KIF26B, INSM2,
PRSS12, SLITRK6, SFRP1, SCGN, JPH4, GAL3ST3, PCDHA12, C14orf132, FEV, CACNG7, UCHL1, INSRR, KIF5C, RBFOX2, TCEAL7, EML5, ATP1A3, PDIA2, RP11-656G20.1, MLLT11, KCNC1, SCRT1, PCDHA11, CBLN1, CHRNB2,
OLFM2, VAX2, UNC5C, MAP1B, KLHL13, ANK2, IGFBPL1, PFN2, LRRTM1, DKK1, SCG5, RASL11B, LRRC4B, TWIST1, HOXD8, NES, CRABP2, CCND1, CRMP1, ADAM23, KIAA0408, TUBB2B, HR, PCDHA2, TBX20,
OR5AO1P, DPT, TRIO, HOXD3, TMEM198, KCNJ8, RET, MACROH2A2, TMEM151B, GPRIN1, DGKI, GREM1, ACTL6B, GATA3, ATP2B3, PRSS3, FAM222A, EDNRA, B4GALNT1, POPDC3, PLPPR4, ABCD2, MARK1, CDH24, CSRNP3,
ISL1, RNF112, CPE, RAI2, UNC5A, SCARF2, GULP1, CACNG4, CAMSAP2, PCDHAC2, CNTN1, RGS4, IL13RA2, COL22A1, IGFBP5, KCNQ2, SPATS1, TRIL, PCDHA14, SEZ6L2, CEP44, SYT4, ELAVL3, TCAF1, HCN2,
RP3-403A15.5, ARHGEF25, PCDHB10, RP11-359E7.3, PTPRN, CAMKV, NCS1, PCDHGC3, B4GALNT4, C1QL4, KIF26A, DCHS1, PCDHGC4, ZNF536, BCHE, NCAM1, FERMT2, RTN1, TAFA5, DAB2IP, SMAD9, KRTAP5-2, NPY2R, KCTD16, DCX,
FDCSP, TUBB3, TEAD1, ALCAM, XPR1, MSANTD3-TMEFF1, FAM163A, CHRNA3, CCDC3, ABCA3, GAL, MTCL3, MXRA7, SYT1, GFRA2, KCTD12, SLC7A2, ANTXR1, HPCAL4, CCDC89, GDAP1L1, KIF3C, RAB3A, NYAP1, DDR2,
NRAS, HEY1, TRAM1L1, GNG4, MYO1B, TBX22, RBP1, RP11-834C11.12, ADGRL1, GALNT13, DBN1, STOX2, RP11-746P2.3, RP11-178C3.8, ENAH, SCG3, HSPA12A, TMEM108, CTXN2, RP11-703I16.2, OGDHL, PTMS, VANGL2, ADAM22, ENPP2,
PCDHA1, SOX11, MAP6, DPYSL5, PRIMA1, SEZ6L, ARVCF, NETO2, SYN1, EEF1A2, ADCYAP1R1, FAM131C, HMGCLL1, PCDH1, HS3ST5, TMEM178B, YWHAQ, PGAP1, ESRRG, ZNF423, SHISA3, SEMA6D, SAMD11, CXXC4, PRRX2
